Compounds and their targets, DrugCentral
Organism: Homo sapiens

tapentadol: OPRM1 (agonist; mechanism of action; pKi 7.018; gpcr); SLC6A2 (inhibitor; mechanism of action; pKi 6.319; transporter); SLC22A1 (pIC50 4.66; transporter)
oxycodone: OPRM1 (agonist; mechanism of action; pKi 7.796; gpcr); OPRK1 (pEC50 4.8; gpcr); OPRD1 (pEC50 5.4; gpcr)
hydrocodone: OPRM1 (agonist; mechanism of action; pKi 8.02; gpcr); OPRK1 (agonist; pKi 6.59; gpcr)
nalbuphine: OPRM1 (agonist; mechanism of action; pKi 8.8; gpcr); OPRK1 (agonist; mechanism of action; pKi 8; gpcr); OPRD1 (agonist; mechanism of action; pKi 6; gpcr)
oxymorphone: OPRM1 (agonist; mechanism of action; pKi 9.444; gpcr); OPRK1 (agonist; mechanism of action; pKi 6.83; gpcr); OPRD1 (agonist; mechanism of action; pKi 7.3; gpcr)
hydromorphone: OPRM1 (agonist; mechanism of action; pKi 9.55; gpcr); OPRK1 (pKi 8.55; gpcr); OPRD1 (pKi 7.42; gpcr)
naloxegol: OPRM1 (antagonist; mechanism of action; gpcr)
nalmefene: OPRM1 (antagonist; mechanism of action; pKd 9.53; gpcr); OPRK1 (antagonist; mechanism of action; pKi 9.92; gpcr); OPRD1 (antagonist; mechanism of action; pKd 9.04; gpcr)
levallorphan: OPRM1 (antagonist; mechanism of action; pKi 9.32; gpcr)
alvimopan: OPRM1 (antagonist; mechanism of action; pKi 9.398; gpcr); OPRK1 (pKi 7; gpcr); OPRD1 (pKi 7.92; gpcr)
samidorphan: OPRM1 (antagonist; pKi 10.28; gpcr); OPRK1 (partial agonist; pKi 9.64; gpcr); OPRD1 (partial agonist; pKi 8.59; gpcr)
ciramadol: OPRM1 (modulator; mechanism of action; gpcr)
tianeptine: OPRM1 (pKi 6.417; gpcr)
phenazocine: OPRM1 (pKi 9.7; gpcr); OPRK1 (pKi 8.7; gpcr); OPRD1 (pKi 8.3; gpcr)
dezocine: OPRM1 (partial agonist; mechanism of action; pEC50 7.42; gpcr); OPRK1 (antagonist; mechanism of action; gpcr)
butorphanol: OPRM1 (partial agonist; mechanism of action; pKi 9.92; gpcr); OPRK1 (partial agonist; mechanism of action; pKi 9.92; gpcr); OPRD1 (pKi 7.92; gpcr)
carbamide: OR51E2 (pEC50 7.64; gpcr)
pyridoxal phosphate: P2RX1 (pIC50 5; ion channel)
brilliant Blue G: P2RX7 (antagonist; pIC50 8; ion channel); SNCA (pIC50 5.27; transporter)
prasugrel: P2RY12 (antagonist; mechanism of action; gpcr)
ticagrelor: P2RY12 (negative allosteric modulator; mechanism of action; pKi 7.85; gpcr); SLC29A1 (inhibitor; pKi 7.3; transporter)
cangrelor: P2RY13 (antagonist; pIC50 8.3; gpcr); P2RY12 (antagonist; mechanism of action; pIC50 8.627; gpcr)
diquafosol: P2RY4 (agonist; pEC50 6.4; gpcr); P2RY2 (agonist; mechanism of action; pEC50 7.469; gpcr)
ciclopirox: PARP1 (inhibitor; pIC50 6.8; enzyme); DOHH (pIC50 5.3; enzyme)
chlorthenoxazine: PARP1 (pIC50 5.07; enzyme)
talazoparib tosylate: PARP2 (inhibitor; mechanism of action; pKi 9.06; enzyme); PARP1 (inhibitor; mechanism of action; pKi 8.921; enzyme)
mefuparib: PARP2 (inhibitor; pIC50 8.72; enzyme); PARP1 (inhibitor; pIC50 8.49; enzyme)
alirocumab: PCSK9 (inhibitor; mechanism of action; pKd 9.42; enzyme)
evolocumab: PCSK9 (inhibitor; mechanism of action; pKd 9.72; enzyme)
pembrolizumab: PDCD1 (antibody binding; mechanism of action; pKd 10; membrane receptor)
cemiplimab: PDCD1 (antibody binding; mechanism of action; pKd 7.102; membrane receptor)
dostarlimab: PDCD1 (antibody binding; mechanism of action; pKd 8.82; membrane receptor)
nivolumab: PDCD1 (antibody binding; mechanism of action; pKd 9.14; membrane receptor)
cinchophen: PDE10A (pKd 3.9; enzyme)
diprophylline: PDE3A (inhibitor; mechanism of action; enzyme); PDE4B (inhibitor; mechanism of action; enzyme)
cilostazol: PDE3A (inhibitor; mechanism of action; pIC50 6.7; enzyme); CYP2C9 (pIC50 5; enzyme); PDE3B (inhibitor; pIC50 6.42; enzyme)
anagrelide: PDE3A (inhibitor; mechanism of action; pIC50 7.27; enzyme); PDE2A (pIC50 4.47; enzyme)
olprinone: PDE3B (inhibitor; mechanism of action; enzyme); PDE3A (inhibitor; mechanism of action; enzyme)
pimobendan: PDE3B (inhibitor; mechanism of action; pIC50 6.39; enzyme); PDE3A (inhibitor; mechanism of action; pIC50 6.39; enzyme)
chlortetracycline: PDE4A (pIC50 4; enzyme); PRNP (surface antigen); PADI4 (pIC50 4; enzyme)
